GO term: metalloexopeptidase activity
Species: Candida dubliniensis CD36
Database: Gene Ontology annotations
Description: Catalysis of the hydrolysis of a peptide bond not more than three residues from the N- or C-terminus of a polypeptide chain by a mechanism in which water acts as a nucleophile, one or two metal ions hold the water molecule in place, and charged amino acid side chains are ligands for the metal ions.
Identifier: GO:0008235
Parent terms: is a metallopeptidase activity; is a exopeptidase activity
Child terms with annotated genes: metallocarboxypeptidase activity (3); metalloaminopeptidase activity (4)
Aspect: molecular function
Evidence codes: IEA electronic annotation

Genes annotated directly: enables, IEA (4):
CD36_64480, CD36_05350, APE3, CD36_24500

Further genes annotated to more specific terms (7):
CD36_10150, CD36_15330, CD36_32790, CD36_41720, CD36_42910, CD36_83570, ECM14
